Organism: Mus musculus
Source: miEAA, miRWalk GO mature

microRNAs (39):
mmu-miR-26a-5p, mmu-miR-126a-5p, mmu-miR-19b-3p, mmu-miR-126a-3p, mmu-miR-20b-5p, mmu-miR-9-5p, mmu-miR-181b-5p, mmu-miR-30e-5p, mmu-miR-21a-5p, mmu-miR-124-3p, mmu-miR-297a-5p, mmu-miR-206-3p, mmu-miR-150-5p, mmu-miR-34b-5p, mmu-miR-324-3p, mmu-miR-93-5p, mmu-miR-199a-3p, mmu-miR-223-3p, mmu-miR-18a-5p, mmu-miR-301b-3p, mmu-miR-149-5p, mmu-miR-181a-5p, mmu-miR-340-5p, mmu-let-7b-5p, mmu-miR-7b-5p,
mmu-miR-425-5p, mmu-miR-17-5p, mmu-miR-362-5p, mmu-miR-16-5p, mmu-miR-27b-3p, mmu-miR-24-3p, mmu-miR-541-5p, mmu-miR-27a-3p, mmu-miR-29b-3p, mmu-miR-758-3p, mmu-miR-30c-5p, mmu-miR-29a-3p, mmu-miR-1a-3p, mmu-miR-15a-5p

microRNA set: GO0005604 basement membrane
